# purine nucleoside catabolic process

Organism: Gallus gallus
Source: Gene Ontology annotations
Aspect: biological process
Evidence codes: IEA electronic annotation

The chemical reactions and pathways resulting in the breakdown of purine nucleoside, one of a family of organic molecules consisting of a purine base covalently bonded to a sugar ribose (a ribonucleoside) or deoxyribose (a deoxyribonucleoside).

Genes annotated directly (1):
- NUDT1 (nudix hydrolase 1): involved in, IEA

Further genes annotated to more specific terms (5):
- CECR1 (cat eye syndrome chromosome region, candidate 1)
- ADAL (adenosine deaminase like)
- PNP (purine nucleoside phosphorylase)
- XDH (xanthine dehydrogenase)
- ADA (adenosine deaminase)

Identifier: GO:0006152
Synonyms: purine nucleoside breakdown; purine nucleoside catabolism; purine nucleoside degradation
Parent terms: is a nucleoside catabolic process; is a purine nucleoside metabolic process; is a purine-containing compound catabolic process
Child terms with annotated genes: purine deoxyribonucleoside catabolic process (2); purine ribonucleoside catabolic process (5)
